# palmitoyltransferase activity

Organism: Saccharomyces cerevisiae S288C
Source: Gene Ontology annotations
Aspect: molecular function
Evidence codes: IDA direct assay; IEA electronic annotation; IMP mutant phenotype; ISS sequence or structural similarity; RCA reviewed computational analysis

Catalysis of the transfer of a palmitoyl (CH3-[CH2]14-CO-) group to an acceptor molecule.

Genes annotated directly (10):
- PFA5 (palmitoyltransferase PFA5): enables, IDA PMID:16186255; IDA PMID:23034182; IEA
- ERF2 (palmitoyltransferase ERF2): enables, IDA PMID:12193598; IMP PMID:12193598; IDA PMID:23034182; IEA
- AKR1 (palmitoyltransferase AKR1): enables, IDA PMID:12370247; IDA PMID:23034182; IEA
- PFA3 (palmitoyltransferase PFA3): enables, IDA PMID:16186255; IDA PMID:23034182; IMP (has input VAC8) PMID:26224664; IEA
- SWF1 (palmitoyltransferase SWF1): enables, IMP (has input SYN8) PMID:15973437; IMP (has input SNC1) PMID:15973437; IMP (has input TLG1) PMID:15973437; IDA PMID:23034182; 4 more
- YKT6 (palmitoyltransferase YKT6): enables, IDA PMID:14685280
- PFA4 (palmitoyltransferase PFA4): enables, IMP PMID:16818716; IDA PMID:23034182; IMP (has input CHS3) PMID:26224664; IEA
- AKR2 (putative palmitoyltransferase AKR2): enables, IEA; ISS PMID:16647879
- SHR5 (Shr5p): contributes to, IDA PMID:12193598
- FAS1 (tetrafunctional fatty acid synthase subunit FAS1): enables, IMP PMID:1100391; IDA PMID:365179; RCA (part of fatty acid elongation; occurs in cytosol; has input palmitoyl-[acyl-carrier protein]; has input coenzyme A(4-); has output palmitoyl-CoA(4-)); RCA (part of fatty acid biosynthetic process; occurs in cytosol; has input palmitoyl-[acyl-carrier protein]; has input coenzyme A(4-); has output palmitoyl-CoA(4-)); 2 more

Further genes annotated to more specific terms (3):
- LCB1 (serine C-palmitoyltransferase LCB1)
- LCB2 (serine C-palmitoyltransferase LCB2)
- YAT1 (carnitine O-acetyltransferase YAT1)

Identifier: GO:0016409
Parent terms: is a acyltransferase activity, transferring groups other than amino-acyl groups
Child terms with annotated genes: O-palmitoyltransferase activity (1); C-palmitoyltransferase activity (2); protein-cysteine S-palmitoyltransferase activity (7)
